# protein phosphorylation

Organism: Danio rerio
Source: ZFIN single-gene phenotypes, by affected structure or process
Aspect: biological process

The process of introducing a phosphate group on to a protein.

Genes whose perturbation gives this phenotype (6):
- stk11 (serine/threonine kinase 11): (disrupted) stk11<hu1968/hu1968> ZDB-PUB-110317-20; (disrupted) stk11<hu1960/hu1960> ZDB-PUB-110317-20
- chek1 (checkpoint kinase 1): (disrupted) WT + MO2-chek1 ZDB-PUB-080602-16
- metap2b (methionyl aminopeptidase 2b): (increased occurrence) y1Tg + MO1-metap2b ZDB-PUB-111011-5
- amotl2a (angiomotin like 2a): (decreased occurrence) y1Tg + MO1-amotl2a ZDB-PUB-111011-1
- socs1a (suppressor of cytokine signaling 1a): (disrupted) socs1a<ihb33/ihb33> (AB) ZDB-PUB-150312-1
- araf (A-Raf proto-oncogene, serine/threonine kinase): (decreased occurrence) TU + MO1-araf + MO2-araf ZDB-PUB-130423-15

Further genes annotated to more specific terms (6):
camk2a, ryr3, gnptab, tbxta, pkd2, camk2g1

Identifier: GO:0006468
Synonyms: protein amino acid phosphorylation
Parent terms: is a phosphorylation; is a protein modification process
Child terms with annotated genes: peptidyl-serine phosphorylation (1); protein autophosphorylation (5)
